GO term: positive regulation of sperm capacitation
Species: Bos taurus
Database: Gene Ontology annotations
Description: Any process that activates or increases the frequency, rate or extent of sperm capacitation.
Identifier: GO:1902492
Synonyms: up regulation of sperm capacitation; up-regulation of sperm capacitation; upregulation of sperm capacitation
Parent terms: is a positive regulation of multicellular organismal process; is a regulation of sperm capacitation; is a positive regulation of cell maturation; is a positive regulation of reproductive process
Regulates: positively regulates sperm capacitation
Aspect: biological process
Evidence codes: IDA direct assay; IEA electronic annotation

Genes annotated directly (3):
- BSP1 (binder of sperm 1): involved in, IDA PMID:10456833; IEA
- BSP3 (binder of sperm 3): involved in, IDA PMID:10456833; IEA
- BSP5 (binder of sperm 5): involved in, IDA PMID:10456833; IEA

Genes annotated directly: involved in, IEA (4):
- LOC100299268 (seminal plasma protein A3)
- TMPRSS12 (transmembrane serine protease 12)
- LOC100847317 (binder of sperm protein homolog 1)
- ELSPBP1 (epididymal sperm binding protein 1)
